microRNA set: response to wounding
Species: Mus musculus
Database: miEAA, miRPathDB GO Biological process mature

microRNAs (6):
- mmu-miR-152-3p
- mmu-miR-1905
- mmu-miR-1960
- mmu-miR-1949
- mmu-miR-125b-2-3p
- mmu-miR-148b-3p
